# VORAPAXAR

Organism: Homo sapiens
Source: Probes & Drugs

Targets (10):
- CHRM1 (cholinergic receptor muscarinic 1): cellular pActivity 4.58
- ABCB11 (ATP binding cassette subfamily B member 11): biochemical pActivity 5.66
- KCNH2 (potassium voltage-gated channel subfamily H member 2): biochemical pActivity 5.41
- GPR183 (G protein-coupled receptor 183): cellular pActivity 5.32
- SLC6A2 (solute carrier family 6 member 2): biochemical pActivity 5.34
- F2R (coagulation factor II thrombin receptor): antagonist; biochemical pActivity 8.09; cellular pActivity 6.9; drug target
- GPR35 (G protein-coupled receptor 35): cellular pActivity 5.12
- SLC18A2 (solute carrier family 18 member A2): biochemical pActivity 5.89
- OPRM1 (opioid receptor mu 1): biochemical pActivity 6.09
- ADORA3 (adenosine A3 receptor): biochemical pActivity 5.62
